NONMMUG034892
Mus musculus, miEAA, NPInter precursor

microRNAs (4):
mmu-mir-150, mmu-mir-125a, mmu-mir-200b, mmu-mir-125b-1
